Organism: Mus musculus
Source: miEAA, GO Annotations indirect mature

microRNAs (16):
mmu-miR-129-5p, mmu-miR-136-5p, mmu-miR-17-5p, mmu-miR-297b-3p, mmu-miR-301b-3p, mmu-miR-34b-5p, mmu-miR-425-5p, mmu-miR-466a-3p, mmu-miR-466d-3p, mmu-miR-466e-3p, mmu-miR-466n-3p, mmu-miR-467g, mmu-miR-669f-3p, mmu-miR-669m-3p, mmu-miR-694, mmu-miR-9-5p

microRNA set: K11-linked polyubiquitin modification-dependent protein binding (GO:0071795)
